Organism: Drosophila melanogaster
Source: Gene Ontology annotations
Aspect: molecular function
Evidence codes: IBA biological aspect of ancestor

Genes annotated directly (2):
- CNT1 (Concentrative nucleoside transporter 1): enables, IBA
- CNT2 (Concentrative nucleoside transporter 2): enables, IBA

GO term: nucleoside:sodium symporter activity
Enables the transfer of a solute or solutes from one side of a membrane to the other according to the reaction: nucleoside(out) + Na+(out) = nucleoside(in) + Na+(in).
Identifier: GO:0005415
Parent terms: is a nucleoside transmembrane transporter activity; is a solute:sodium symporter activity
